# cytosolic large ribosomal subunit

Organism: Bos taurus
Source: Gene Ontology annotations
Aspect: cellular component
Evidence codes: IBA biological aspect of ancestor; IEA electronic annotation; ISS sequence or structural similarity

The large subunit of a ribosome located in the cytosol.

Genes annotated directly (4):
- RPL10 (ribosomal protein L10): part of, IBA; ISS
- RPL6 (ribosomal protein L6): part of, ISS; IBA
- RPL10L (ribosomal protein L10 like): part of, ISS; IBA
- RPL18 (ribosomal protein L18): part of, ISS; IBA

Genes annotated directly: part of, IBA; IEA (30):
- E1BHM9
- RPL7A (ribosomal protein L7a)
- A0A3Q1LVC3
- RPL37 (ribosomal protein L37)
- RPL34 (ribosomal protein L34)
- LOC132344467 (large ribosomal subunit protein uL23)
- RPL27 (ribosomal protein L27)
- LOC781576 (large ribosomal subunit protein eL33-like)
- E1BFX3
- RPL13A (ribosomal protein L13a)
- E1BE42
- G3MWX5
- LOC101902561 (large ribosomal subunit protein eL21-like)
- RPL23 (ribosomal protein L23)
- RPL23A (ribosomal protein L23a)
- RPL3 (ribosomal protein L3)
- RPL37A (ribosomal protein L37a)
- F1MHJ6
- RPL32 (ribosomal protein L32)
- A0A3Q1LKR0
- E1B983
- RPL38 (ribosomal protein L38)
- RPL8 (ribosomal protein L8)
- RPL18A (ribosomal protein L18a)
- LOC107132395 (large ribosomal subunit protein uL23-like)
- RPL35A (ribosomal protein L35a)
- RPL29 (ribosomal protein L29)
- A0A452DJ23
- LOC132344312 (large ribosomal subunit protein eL21-like)
- RPLP0 (ribosomal protein lateral stalk subunit P0)

Genes annotated directly: part of, IBA (43):
- RPL13 (ribosomal protein L13)
- RPL9 (ribosomal protein L9)
- RPL15 (ribosomal protein L15)
- A0A3Q1M695
- RPL14 (ribosomal protein L14)
- RPL39 (ribosomal protein L39)
- G3N288
- G3MYE2
- A0A3Q1LP69
- F1MG09
- G3MXR5
- RPL36A (ribosomal protein L36a)
- G3N2H8
- F1MM67
- RPL24 (ribosomal protein L24)
- A0A3Q1MBQ4
- RPL3L (ribosomal protein L3 like)
- G3N1F5
- RPL28 (ribosomal protein L28)
- G3N2R1
- F1MJ14
- G3N0T8
- F1N7A3
- RPL11 (ribosomal protein L11)
- F1N0W3
- RPL12 (ribosomal protein L12)
- RPL36 (ribosomal protein L36)
- RPL26L1 (ribosomal protein L26 like 1)
- F1N3R2
- LOC101903301 (large ribosomal subunit protein eL15)
- G3X7N2
- A0A3Q1M4M0
- RPL31 (ribosomal protein L31)
- RPL26 (ribosomal protein L26)
- F1MQJ8
- F1MDX5
- G3MXR3
- RPL4 (ribosomal protein L4)
- A0A3Q1LST0
- A0A3Q1M547
- G3MX45
- RPL17 (ribosomal protein L17)
- LOC101906221 (large ribosomal subunit protein eL42-like)

Genes annotated directly: part of, IEA; IBA (10):
E1B8L7 E1BFM3 RPL10A RPL19 RPL27A RPL30 RPL35 RPL5 RPL7 RPLP1

Genes annotated directly: part of, IEA (11):
A0ABI0P6I3 A0AAA9SVG2 A0AAA9T6K1 RPL21 UBA52 RPL22 A0AAA9T1N2 F1MH76 A0ABI0NW65 RPLP2 A0AAA9T879

Identifier: GO:0022625
Parent terms: is a large ribosomal subunit; part of cytosolic ribosome
